# HSF5 (heat shock transcription factor 5)

Organism: Homo sapiens
Source: ChEA3 tissue library, adipose
Content: genes co-expressed with the factor in samples of this tissue

Co-expressed genes (300):
RP11-345J4.3, IFNA5, SUMO2P6, CTD-2353N24.1, SPACA1, TMPRSS11A, CBX3P1, PHOX2A, RP1-203P18.1, CTC-311G1.1, IPMKP1, RP11-560B16.5, RP11-422P24.9, RP11-584P21.4, RPL7P39, CACYBPP1, RP11-514O12.4, FCF1P3, PRELID3BP4, MARK3P1, RP11-59H7.1, RP11-646I19.1, NPM1P32, BANF1P3, BTBD17,
RP11-885L14.1, RP11-347C12.3, KCNG3, CCDC74BP1, GSTA9P, CTC-571O20.1, RPEP3, C19orf48P, RP11-270F18.2, PTPN2P1, POM121L14P, RP11-172F4.2, FSD2, RPS7P5, RP11-346C16.2, CTD-2110K23.1, RPL17P33, RP11-20I23.3, MTND4LP30, FTLP1, RP11-17E4.1, HSFY1, RP4-566D2.1, AC007229.3, RP11-468E2.6,
AC079922.2, RP11-263K19.8, ARTN, RPL7P52, RP11-504P24.5, ELOA3BP, CAGE1, RP11-47G11.2, NPM1P34, DKC1, RBM43P1, RP11-249L21.4, GLYATL1P1, OXGR1, RP11-476C8.2, YRDCP1, AC011406.2, OSTCP8, HNRNPA1P73, RP11-473O4.1, RP11-803B1.2, RPL15P20, RP11-270C12.3, MS4A5, KRT36,
RP11-209A2.1, PGBP, RPS24P8, RP11-20O24.1, AC138645.2, GRK7, PGAM1P11, RETN, RP11-182I10.1, HSPD1P16, CA15P1, UBE2V1P2, RP11-296P7.4, RBM22P4, RP11-874G11.1, LCN1P1, RP4-687K1.2, RP11-460G11.2, GAPDHP76, PGAM1P5, RP11-302B13.5, NBPF17P, TMEM45B, RP11-11M20.2, TMEM74,
RPL21, DDX55P1, DUTP1, TRO, RP11-292B8.2, H3C9P, ZG16, PMS2P11, RP11-564A8.4, RP4-633I8.3, LRRC18, AC068044.1, SETP4, RP11-10L12.2, CSKMT, PSG10P, SAPCD2P3, ASIP, COX6CP1, MTND1P11, RP11-687F6.4, RP13-128O4.3, PPP1R27, RP11-624D20.1, RP11-390P2.2,
RPS2P4, RP11-80I15.1, RPL7P36, TMPRSS11D, RP11-225N10.3, EIF4A2P4, EIF2S2P5, MRPL37P1, ASCL5, RP11-618P17.4, RP11-378J18.6, RP11-449H3.1, NANOGNB, AC073551.1, RANBP1, CTC-325H20.7, ARHGAP42P5, CTD-2522E6.4, ADAM21P1, RP11-766H1.1, EFCAB8, KLHL2P1, RP11-315D13.1, TM4SF19-DYNLT2B, AC008280.3,
SMURF2, RP11-468O2.1, ZNF355P, ZNF322P1, NLRP8, KHDC1, CTD-2207O23.12, RAD17P2, DUXA, CTD-2192J16.20, RPL23A, MKRN2OS, GAPDHP68, RP11-384B12.3, GNAQP1, RAD21L1, PGPEP1L, GNL3LP1, GDI2P2, ELAVL4, ZSCAN4, TMPRSS15, MTND5P14, SLC46A2, XXBAC-BPG32J3.22,
CTD-2550O8.5, RP11-570G20.1, IFITM9P, RP11-357G3.1, ABCG5, HOATZ, NPM1P33, RPL15P18, RP11-295B17.6, BNIP3P40, RBMX, RP11-834C11.12, NPM1P14, INSL3, CH17-8C20.5, RPL23AP23, RP11-36C20.1, HNRNPA1P15, METTL21AP1, NIP7P3, TEX11, SBK3, AC136289.1, FLT3, RWDD4P1,
ZNF638, OR51F2, SLC36A3, GCNT7, RP1-199J3.5, SAXO1, SLC5A10, FUT7, SEC13P1, BLTP3A, QRSL1P3, RPL17-C18orf32, CHRNA3, AC124914.3, CDCA4P4, AL034550.1, GPR141, TAS2R5, USP9YP3, EEF1B2P1, SCN10A, RP4-635A23.3, RP11-95J11.1, CDK5R1, AC006033.22,
DMBT1L1, AD000671.6, AC108925.1, SAMD11P1, RP11-2I17.1, APOC4, CTC-359D24.3, TMEM107, CSNK1A1P1, ADARB2, ST18, GP5, SLCO5A1, RPL3, PTCHD3P3, GS1-165B14.2, EEF1A1P4, STARD6, PHKA1P1, GAPDHP72, SPATC1, PDSS1P1, ANAPC1P1, SDS, NUDT10,
FTH1P1, BIN2P1, RP11-298A10.2, DTHD1, ACER1, EGLN3P1, JAKMIP2, SPATA21, NOTO, RPL7P41, RP11-383G6.4, ELOA2, RPL23AP57, CDK18, NKX2-3, TAF1D, NOP58, GNA15, GDF7, POM121B, ZNF90P1, RNASEK-C17orf49, CTAGE9, LY6G5C, RP11-290L1.4,
ESRRAP1, UBXN11, PIPOX, MTMR8, WFDC8, RP5-1056L3.3, RP11-216L13.17, NPIPA2, CYP2W1, IFNLR1, KCNA6, RGS13, CLEC4E, AC009302.2, MEI1, AC109829.2, RPL13, RP11-146N23.1, NOXO1, GAPDHP61, GTF2IRD1P1, RP11-74D7.1, TFR2, EIF4A2, DPP9
